Compound: TENOCYCLIDINE
Species: Homo sapiens
Database: Probes & Drugs

Targets (12):
- PRCP (prolylcarboxypeptidase): biochemical pActivity 7.7
- KMT2A (lysine methyltransferase 2A): biochemical pActivity 4.4
- CHRNA7 (cholinergic receptor nicotinic alpha 7 subunit): antagonist
- SIGMAR1 (sigma receptor chaperone 1): biochemical pActivity 5.82
- GRIN2B (glutamate ionotropic receptor NMDA type subunit 2B): antagonist
- CHRNA1 (cholinergic receptor nicotinic alpha 1 subunit): biochemical pActivity 6.18
- GRIN3B (glutamate ionotropic receptor NMDA type subunit 3B): antagonist
- GRIN3A (glutamate ionotropic receptor NMDA type subunit 3A): antagonist
- GRIN2A (glutamate ionotropic receptor NMDA type subunit 2A): antagonist
- MEN1 (menin 1): biochemical pActivity 4.4
- GRIN2C (glutamate ionotropic receptor NMDA type subunit 2C): antagonist
- GRIN2D (glutamate ionotropic receptor NMDA type subunit 2D): antagonist
